# AGUCUCU

Organism: Mus musculus
Source: miEAA, miRBase Seed family mature

microRNAs (1):
- mmu-miR-6898-3p
